# Anterior cingulate area, ventral part, layer 5

Organism: Mus musculus
Source: Enrichr library Allen Brain Atlas
Set type: genes expressed above or below the brain average in a brain structure
Resource: http://www.brain-map.org/

Up-regulated or higher (301):
Nipal3 Rnf14 Stk11 Grk3 Bsdc1 Dusp7 Phf13 Nr4a1 Nr1h4 Igsf21 Ints12 Pard6b Psd3 Polr2f Socs3 Pfdn4 Snw1 Satb2 Nars2 C17ORF74 CCL21 Satb1 Rack1 Cse1l Vamp3
Rnpep Ppm1k Mmp7 Abcb6 Xpnpep1 Ndufa2 Ubl5 Wdr45 Cfap251 Fubp3 Dars2 Tbr1 Nhlh1 Mettl1 Surf4 Trim21 Sema5b Maf1 Fosb Frmpd4 Ppp6c Mtmr6 Meis3 Pim3 Ptgs1
Adamts16 Tmem64 Doc2a Sec24c Pmepa1 Ipo5 B3galt1 Trak2 Imp4 Cdipt Zfp365 Vps29 Bmp3 Psme4 Cdh11 Rhbdl3 Ostm1 Slc39a10 Zkscan1 Atl1 Syf2 Grem1 Rnf144a Cyb5r4 Trib1
Cort Btn2a2 Tjap1 St3gal5 Ldb2 Bltp3b Rab26 Ogfod2 Mkrn3 Tanc2 Spred1 Lin9 Grm3 Cdk13 Vhl Pthlh Grik3 Amt Pcid2 Sdk2 Ppp2r2c Mbip Gpr146 C2ORF72 Phka2
Amigo1 Ubxn6 Arhgap32 Hcfc2 Nudt18 Dgcr8 Cacnb4 Sulf2 Kctd3 Aqp8 Ly9 Tle4 Nudt4 Rai14 Slc15a4 Slc71a2 Eif2b5 Psmc2 Ric8a Fmn2 C12ORF45 Cog3 Sirt1 Trmt1 Nckap1
Nudt16 Tmem63c Zmym2 Pmpca Pak6 Aacs Septin8 Pcnx2 Rbm45 ZNF205 H2ac15 Chrna2 Morn1 Tfr2 Nlrp12 Syngr1 Col12a1 Bank1 Srebf2 Mettl3 Sec61a2 Rbbp6 Lrrc15 Crkl Armc2
Cyp17a1 Ube2k Zmynd15 Mall Hip1r Ncor1 Sgtb Tex264 Pak1ip1 Spock1 Ndufb9 Tcf3 Nmrk2 Lyrm4 Taf4 Ccdc124 Sft2d1 Lama4 Foxf2 Rock2 Art3 Dkk3 Srpx Map3k8 C12ORF50
Or4e2 Tarbp2 Hectd4 Ybx2 Ndufc2 Arid3b Smc6 Far1 Slc1a2 Gins1 Kat2a Ankrd39 Mpzl3 C9ORF131 Arhgap25 Wbp2 Entpd8 Vps4b Prickle1 Uspl1 Golga7 Dyrk1a Cpsf1 C9ORF171 Agbl3
Wnt16 Nt5dc1 Dip2b Tox Fer Syt6 Ppid Ppara Nt5c Tubgcp2 Alx4 Gfra2 Nus1 Rbm18 Cdk5rap1 Reg4 Nfix Meox2 Prpsap2 Rnf186 Cdk5rap3 Nos3 Klhl21 Myl4 Wdr54
Vapa St6gal2 Tbk1 Serinc2 Sigirr C14ORF80 Prdm1 Shisa5 Psmb6 Lratd2 Creg2 Mta2 Wdr35 Fam117b Pla2g6 Dusp6 Gnl2 Foxj2 Ltk Lgals12 Rer1 Tpd52 Serpina12 Fabp3 Mbd2
Phf5a Amhr2 Evi5 Rell1 Mgat4b Stx7 Wipf2 Prmt1 Eef1d Hivep1 Boc Sqle Brd1 LOC100506944 Snrpd3 Gba2 Ptp4a1 Dedd Ppme1 Dennd1a Fcer1a Dnajc21 Gng12 Slc25a10 Usp37
Slc25a42 Dnaaf5 Plpp7 Nalf1 Keap1 Flna Lrrc41 Chsy3 Cxadr Tmem127 Slc49a4 Grm8 Wdr1 Tyro3 Cdon Gtpbp4 Usf1 Ephb6 Ptpn11 Obi1 Synj2bp Wdr48 Zswim4 Smpd1 Rxfp1
Tbc1d24

Down-regulated or lower (300):
Abcb4, Ackr5, Adamtsl4, Adcy4, Adgre1, Adgrg2, Adgrg3, Adgrv1, Aga, Alg14, Als2cl, Amdhd1, Ampd2, Ankrd16, Ankrd2, Aoah, Arhgap22, Arhgap24, Arl9, Atf3, Atp11a, Atp11c, Atp6v1b1, Atp8b3, Atpaf2,
B9d2, Baz2b, Bcl2l12, Bcl7c, Bend7, Bmal2, C11ORF86, C12ORF29, C14ORF37, C16ORF92, C19ORF47, C1ORF35, C1ql4, C3, C5ar1, C9ORF89, Ca14, Cachd1, Calb2, Cpb1, Card9, Carns1, Ccdc137, Ccr3, Cd226,
Cd8b1, Cdc45, Cdh22, Cdk5, Cela1, Cep350, Ciao1, Cited1, Clcnka, Cldn10, Clic6, Cntd1, Col9a2, Commd5, Comtd1, Cox10, Cox6b2, Cpa1, Crtap, Crybb1, Cyp26a1, Cyp2s1, CYP4F12, Cysltr1, Dach1,
Dach2, Dbf4, Dbi, Dcaf15, Dcdc2a, Dennd1b, Dennd1c, Dhrs9, Dis3l, Dmc1, Dmrt3, Dnaaf19, Dnlz, Dpf3, Dqx1, Dse, Dtx3l, Ece2, Ecel1, Egflam, Ehd4, Elmo3, Eml6, Entpd6, Epha1,
Eps15l1, Esrp2, Esyt3, Etfrf1, F2r, Fam178b, Fam199x, Fasl, Fbln5, Fbxo16, Fbxw10, Fgb, Fgd5, Fgl2, Fign, Fkbp14, Fsd1l, Fshb, Fzd9, G6pc2, Gabrq, Gal, Galr1, Ghsr, Gins4,
Gja3, Gja8, Gngt2, Gpam, Gpld1, Gpx1, Greb1, Gtse1, H2bc7, Hc, Hlcs, Hoxc11, Hsd3b1, Hsd3b2, Htr3b, Iapp, Igf2bp3, Il22ra1, Il24, Il7r, Inpp4b, Irgm1, Islr, Isoc1, Itih2,
Jaml, Jund, Kif26b, Kifc1, Klhl1, Klhl15, Kmt5c, Lama1, Lca5l, Ldoc1, Lefty1, Lgals8, Lhx4, Lim2, Lipi, Lmbr1l, Lpin3, Lrch4, Lrrc32, Lrrcc1, Lrsam1, Ltbp3, Gckr, Marchf8, Mc1r,
Mcf2, Megf11, Mex3a, MGC50722, Mid1ip1, Mip, Mmel1, Mmp19, Mmrn2, Mrgprf, Mrps12, Ms4a5, Mucl3, Mybph, Myo1f, Nat1, Nfam1, Nif3l1, Nlrp5, Nlrx1, Nod2, Nr1i3, Nsun5, Nts, Nutf2,
Nxph4, Or51a7, Or52d1, Orc3, Pakap, Parp16, Pcdhb16, Pctp, Peg10, Peli3, Phkb, Pkp1, Pla2g7, Plscr5, Ppcs, Prelp, Prkca, Prmt7, Prokr2, Prr16, Prr5l, Prrg4, Pskh1, Ptgir, Ptpn18,
Pwwp3b, Tns1, Rab7b, Rabep2, Rbm47, Rbm8a, Rbms3, Rec8, Renbp, Rgs1, Rnase6, Romo1, Rpl37, Rps13, Rrp36, Rspo3, S100a9, Scrib, Sdsl, Serpina5, Sgpp2, Slc12a3, Slc17a3, Slc22a5, Slc26a6,
Slc29a1, Slc41a3, Slc7a6os, Slco4a1, Slfnl1, Smoc1, Sox21, Spata20, Spmap2l, Spon2, Spp2, Stard10, Stat3, Sult1b1, Tacr3, Taf4b, Tas2r139, Tbc1d4, Tbx19, Tfap4, Timm50, Tmc5, Tmco4, Tmem120b, Tmem150b,
Tmem167, Tmem207, Tmem218, Tmt1b, Tnk1, Topbp1, Tpp1, Traf3ip3, Trim47, Triobp, Ttc12, Ttc22, Ttll3, Txk, Ube2f, Ublcp1, Ubxn8, Vat1, Wdr18, Zbtb48, Zfp202, Zfp423, ZNF35, ZNF558, Znhit6
